Organism: Homo sapiens
Source: Harmonizome dataset DisGeNET Gene-Disease Associations
Set type: disease
Association: gene-disease associations curated from genetic association studies
Measurement: genetic association by data aggregation from genome-wide association and other genetic association studies

Genes (14):
ANXA6, BRCA1, CDH1, CLDN4, CLDN7, DDX5, GATAD2B, HBG1, HBG2, KHDRBS1, MMP9, PIK3CA, POLD3, TFAP2B

Gene set: Non-Infiltrating Lobular Carcinoma
Link: https://www.disgenet.org/browser/0/1/0/C0334381
